# arylamine N-acetyltransferase activity (GO:0004060)

Organism: Homo sapiens
Source: miEAA, GO Annotations indirect mature

microRNAs (2):
- hsa-miR-25-3p
- hsa-miR-26b-5p
